Organism: Homo sapiens
Source: ChEA3, GTEx co-expression library
Content: the 300 genes whose expression follows the factor's most closely across GTEx samples

Co-expressed genes (299):
MCM2, CENPM, ORC1, MCM5, RRM2, GINS2, ESCO2, ZWINT, DTL, KIFC1, MTFR2, NCAPD2, SGO1, TYMS, POLQ, PCNA, BUB1, DEPDC1B, NUSAP1, MKI67, SKA1, CDT1, AURKB, HJURP, FAM111B,
HELLS, NCAPH, XRCC2, ORC6, RAD51AP1, FEN1, EXO1, RUMY4, PIF1, POU2AF1, STIL, NCAPG, MND1, ASF1B, CDCA8, KIF18B, CDC6, PCLAF, GTSE1, VRK1, MAD2L1, BORA, KIF11, TNFRSF17, EME1,
BFSP2, CDCA5, RUMY2, CENPK, SPC25, DLGAP5, FANCI, GINS4, TMPO, NDC80, RAD54L, CENPH, TEDC2, FANCD2, HASPIN, RAD51, CDK1, PRIM1, IRF4, HMMR, LPXN, WDHD1, UBE2C, BUB1B, POLD1,
TNFRSF13B, LMNB1, CSTF3-DT, E2F7, CENPA, TCL1A, RFC3, WDR76, STAP1, FCRLA, SLAMF7, MCM3, HMGB2, ATAD5, SPC24, RFC4, NUP210, PAX5, KNTC1, CLSPN, PLK1, FBXO5, PNOC, TIMELESS, CCNF,
TOPBP1, P2RY10, BTLA, TPX2, BRCA2, EAF2, CLECL1, PLK4, TCF19, GPR55, MCM10, RMI2, IL21R, MCM6, SMC2, SHCBP1, CHEK1, OAS2, TMEM156, CDC25A, NCAPG2, GINS1, MCM4, IKZF3, ZNF724,
CIP2A, NEIL3, TDP1, PLCG2, ERCC6L, BIRC5, RUMY1, KIF14, RNASEH2A, MELK, CD48, HAUS8, CENPE, TLR7, CCNA2, WDFY4, EML2-AS1, SKA3, CD27, POLE2, BRIP1, MAP4K1, LINC01215, ITGA4, EZH2,
SPN, CDC20, BLNK, POLA2, ZNF695, KIF15, LINC01572, RFC5, CD79A, EED, TNFRSF8, PRR11, FANCA, LINC00996, KIF4A, UBE2J1, BRCA1, SP140, TLR10, CENPF, APOBEC3G, FOXM1, TRAIP, CEP55, CLEC17A,
LINC01307, CKAP2L, E2F1, TTF2, SASS6, GPR15, TNF, CCNB1, FIRRM, KIF18A, TONSL, KIF20B, CD70, TOP2A, BTK, SLAMF1, ASPM, IRF5, MIR5195, RAD54B, CKS2, NUF2, ARHGAP11A, PIM2, TMEM277P,
PPIH, ITGB7, AURKA, RPA3, CCNB2, CDC45, NDC1, UBE2T, PLEKHG7, FANCB, CCDC18, CCR6, LGALS14, MMS22L, CENPI, RACGAP1, NFKBIE, LINC01694, IRAG2, C4orf46, APOBEC3C, TROAP, ZGRF1, POU2F2, MASTL,
NUP62, PAICS, SMC4, RHOH, BCL2L12, H2AZ1, KCNQ5-IT1, SIT1, SCIMP, TNFRSF13C, ZNF878, APOBEC3H, BUB3, SEMA7A, MIXL1, ZC3H12D, SLAMF6, FCRL5, UBL7-DT, FCER2, XXYLT1-AS2, TTK, SEPTIN6, ADGRG5, TK1,
APOBEC3F, TFDP1, DOCK2, IL9R, CENPW, CCNE1, RAN, MCOLN2, TIPIN, TNFSF9, ALYREF, PIK3CD-AS2, OGFRP1, RFWD3, TIFA, CHAF1A, SUZ12, BCAS4, FDXACB1, CLEC2D, ABRACL, DDIAS, TNFSF11, GLYATL1B, HVCN1,
TMSB4X, DNA2, PRC1, P2RY8, SPIB, TMEM131L, RANBP1, POC1A, TICRR, APOBEC3B, ARHGAP11B, CCT8, MIS18A, EDEM1, LINC00426, PTTG1, CENPL, MYO1G, C5orf34, BLM, MIR3681HG, DNMT1, LY75, ALG10

Transcription factor: MYBL2 (MYB proto-oncogene like 2)
